Organism: Homo sapiens
Source: DisGeNET, curated associations
Class: Disease or Syndrome

Associated genes (21):
- AHR (aryl hydrocarbon receptor): score 0.30; CTD; 1 papers
- ALB (albumin): score 0.30; CTD; 1 papers
- CYP1A1 (cytochrome P450 family 1 subfamily A member 1): score 0.30; CTD; 2 papers
- CYP1A2 (cytochrome P450 family 1 subfamily A member 2): score 0.30; CTD; 1 papers
- ELF3 (E74 like ETS transcription factor 3): score 0.30; CTD; 1 papers
- FGF7 (fibroblast growth factor 7): score 0.30; CTD; 1 papers
- HMOX1 (heme oxygenase 1): score 0.30; CTD; 1 papers
- TNC (tenascin C): score 0.30; CTD; 1 papers
- IL6 (interleukin 6): score 0.30; CTD; 1 papers
- MME (membrane metalloendopeptidase): score 0.30; CTD; 1 papers
- NGF (nerve growth factor): score 0.30; CTD; 1 papers
- NTRK1 (neurotrophic receptor tyrosine kinase 1): score 0.30; CTD; 1 papers
- CCL2 (C-C motif chemokine ligand 2): score 0.30; CTD; 1 papers
- CCL3 (C-C motif chemokine ligand 3): score 0.30; CTD; 1 papers
- CCL4 (C-C motif chemokine ligand 4): score 0.30; CTD; 1 papers
- TGFA (transforming growth factor alpha): score 0.30; CTD; 1 papers
- TLR4 (toll like receptor 4): score 0.30; CTD; 1 papers
- TNF (tumor necrosis factor): score 0.30; CTD; 2 papers
- TNFRSF1A (TNF receptor superfamily member 1A): score 0.30; CTD; 1 papers
- SIRT1 (sirtuin 1): score 0.30; CTD; 1 papers
- PDGFD (platelet derived growth factor D): score 0.30; CTD; 1 papers

Disease: Chronic Lung Injury
UMLS: C2350344
